PMC3995458 F1
Homo sapiens, Enrichr library PFOCR Pathways 2023

Study: PMC3995458
Set type: genes read from a pathway figure of a published paper
Resource: https://pfocr.wikipathways.org/

Genes (11):
- LCLAT1 (lysocardiolipin acyltransferase 1)
- LPCAT2 (lysophosphatidylcholine acyltransferase 2)
- LPA (lipoprotein(a))
- LPGAT1 (lysophosphatidylglycerol acyltransferase 1)
- TAFAZZIN (tafazzin, phospholipid-lysophospholipid transacylase)
- PGP (phosphoglycolate phosphatase)
- LPCAT4 (lysophosphatidylcholine acyltransferase 4)
- LPCAT1 (lysophosphatidylcholine acyltransferase 1)
- LPCAT3 (lysophosphatidylcholine acyltransferase 3)
- PC (pyruvate carboxylase)
- PCX
